lower jaw molar (part 1 of 2)
Mus musculus, Alliance of Genome Resources curated wild-type expression

Identifier: EMAPA:17921
Parent terms: is a molar; part of lower jaw tooth
Child terms with annotated genes: lower jaw molar epithelium (194); lower jaw molar mesenchyme (158); lower jaw molar dental follicle (25); lower jaw 1st molar (55); lower jaw 2nd molar (5)
Aspect: anatomical structure

Genes expressed here (776):
- Sulf2: (TS24, RNA in situ) PMID:18213582
- Tuft1 (tuftelin 1): (TS25, immunohistochemistry) PMID:9074935; (TS27, RT-PCR) PMID:9074935; 1 more
- Dst: (TS23, RNA in situ) PMID:21267068
- Nme7: (TS23, RNA in situ) PMID:21267068
- Gpc5: (TS22, RT-PCR) PMID:32220631
- Tgfbr1: (TS27, immunohistochemistry) PMID:19462458
- Slc25a46: (TS23, RNA in situ) PMID:21267068
- Cldn5: (TS21, RNA in situ) PMID:17075866
- Atosa: (TS23, RNA in situ) PMID:21267068
- Igfbp2: (TS25, RT-PCR) PMID:15721138; (TS26, RT-PCR) PMID:15721138; 2 more
- Dhx9: (TS23, RNA in situ) PMID:21267068
- Arhgap11a: (TS23, RNA in situ) PMID:21267068
- Ash2l: (TS23, RNA in situ) PMID:21267068
- Parp8: (TS23, RNA in situ) PMID:21267068
- Zfp219: (TS23, RNA in situ) PMID:21267068
- Actc1: (TS25, RT-PCR) PMID:19320717; (TS26, RT-PCR) PMID:19320717; 2 more
- Mapk13 (mitogen-activated protein kinase 13): (TS23, RNA in situ) PMID:21267068
- Tjp1: (TS26, western) PMID:12507281; (TS25, western) PMID:12507281; 1 more
- Mir19b-1: (TS28, RT-PCR) PMID:21660949; (TS27, RT-PCR) PMID:21660949; 1 more
- Krt13 (keratin 13): (TS23, RNA in situ) PMID:21267068
- Cdcp1: (TS23, RNA in situ) PMID:21267068
- Mmp20: (TS27, RNA in situ) PMID:11023266
- Sdc2: (TS22, RT-PCR) PMID:32220631
- Gm16434 (predicted gene 16434): (TS23, RNA in situ) PMID:21267068
- Acta2 (actin alpha 2, smooth muscle, aorta): (TS24, immunohistochemistry) PMID:30793310; (TS28, immunohistochemistry) PMID:30793310; 1 more
- Dazap2: (TS23, RNA in situ) PMID:21267068
- Tspan4: (TS23, RNA in situ) PMID:21267068
- Sack1f: (TS23, RNA in situ) PMID:21267068
- Pbk: (TS23, RNA in situ) PMID:21267068
- Mical2 (microtubule associated monooxygenase, calponin and LIM domain containing 2): (TS23, RNA in situ) PMID:21267068
- Nherf1: (TS23, RNA in situ) PMID:21267068
- Tgfb1: (TS27, immunohistochemistry) PMID:19462458; (TS23, RNA in situ) PMID:21267068
- Tbrg1: (TS23, RNA in situ) PMID:21267068
- Arl8b: (TS23, RNA in situ) PMID:21267068
- Slc25a39 (solute carrier family 25, member 39): (TS23, RNA in situ) PMID:21267068
- Stam2: (TS23, RNA in situ) PMID:21267068
- Plxnb2 (plexin B2): (TS23, RNA in situ) PMID:21267068
- Rogdi: (TS27, RNA in situ) PMID:38172607
- Tmem132a: (TS23, RNA in situ) PMID:21267068
- Erp44: (TS23, RNA in situ) PMID:21267068
- Pak1: (TS23, RNA in situ) PMID:21267068
- Pgk1 (phosphoglycerate kinase 1): (TS21, RNA in situ) PMID:18228199
- Ocln: (TS26, western) PMID:12507281; (TS25, western) PMID:12507281
- Lipg: (TS23, RNA in situ) PMID:21267068
- Cacna1b (calcium channel, voltage-dependent, N type, alpha 1B subunit): (TS28, RT-PCR) PMID:19320717; (TS26, RT-PCR) PMID:19320717; 2 more
- Drosha (drosha, ribonuclease type III): (TS23, RNA in situ) PMID:21267068
- Mtnr1a: (TS27, RT-PCR) PMID:27494172; (TS28, RT-PCR) PMID:27494172
- Mgst3: (TS23, RNA in situ) PMID:21267068
- Lama5: (TS23, RNA in situ) PMID:21267068
- Epha2 (Eph receptor A2): (TS23, RNA in situ) PMID:21267068
- Bcl7a: (TS23, RNA in situ) PMID:21267068
- Kyat1 (kynurenine aminotransferase 1): (TS23, RNA in situ) PMID:21267068
- Dsp: (TS23, RNA in situ) PMID:21267068
- Trp73: (TS23, RNA in situ) PMID:21267068
- Tiam1: (TS23, RNA in situ) PMID:21267068
- Mmd: (TS23, RNA in situ) PMID:21267068
- Casz1: (TS23, RNA in situ) PMID:21267068
- Hip1r: (TS23, RNA in situ) PMID:21267068; (TS25, RNA in situ) PMID:24712472
- Hmgb2: (TS23, RNA in situ) PMID:21267068
- Apbb1ip: (TS23, RNA in situ) PMID:21267068
- Agrn: (TS22, RT-PCR) PMID:32220631
- C9orf72: (TS23, RNA in situ) PMID:21267068
- Krt16: (TS23, RNA in situ) PMID:21267068
- Zmat4: (TS23, RNA in situ) PMID:21267068
- Cgnl1: (TS23, RNA in situ) PMID:21267068
- Aplp1: (TS25, western) PMID:21083616; (TS27, western) PMID:21083616; 1 more
- Nceh1: (TS23, RNA in situ) PMID:21267068
- Rassf9: (TS23, RNA in situ) PMID:21267068
- Smoc2 (SPARC related modular calcium binding 2): (TS22, RT-PCR) PMID:23531410
- Map3k1: (TS23, RNA in situ) PMID:21267068
- Arid1a: (TS23, RNA in situ) PMID:21267068
- Gpc1: (TS23, RNA in situ) PMID:21267068; (TS22, RT-PCR) PMID:32220631
- Nudt11: (TS23, RNA in situ) PMID:21267068
- Synpo: (TS23, RNA in situ) PMID:21267068
- Slc38a2: (TS23, RNA in situ) PMID:21267068
- Tnfrsf19: (TS21, RNA in situ) PMID:14699584
- Timm23: (TS23, RNA in situ) PMID:21267068
- Pdgfa: (TS22, RT-PCR) PMID:8901196; (TS23, RNA in situ) PMID:21267068; 2 more
- Rnf138: (TS23, RNA in situ) PMID:21267068
- Fam110d: (TS23, RNA in situ) PMID:21267068
- Ide (insulin degrading enzyme): (TS23, RNA in situ) PMID:21267068
- Dmp1 (dentin matrix protein 1): (TS25, RT-PCR) PMID:19320717; (TS27, RT-PCR) PMID:19320717
- Tnni1: (TS28, RT-PCR) PMID:19320717; (TS27, RT-PCR) PMID:19320717; 2 more
- Ppm1j: (TS23, RNA in situ) PMID:21267068
- Nkx2-3: (TS24, immunohistochemistry) PMID:30089653; (TS21, immunohistochemistry) PMID:30089653; 3 more
- Cadm1: (TS23, RNA in situ) PMID:21267068
- Ahcyl2: (TS23, RNA in situ) PMID:21267068
- Sox2: (TS21, RT-PCR) PMID:22835638; (TS26, RT-PCR) PMID:22835638; 4 more
- Krt7: (TS23, RNA in situ) PMID:21267068
- Wnt11 (WNT family member 11): (TS22, RT-PCR) PMID:23531410
- Mapk3: (TS26, western) PMID:14688221; (TS25, western) PMID:14688221; 2 more
- Kremen2: (TS23, RNA in situ) PMID:21267068
- Grin3a (glutamate receptor ionotropic, NMDA3A): (TS23, RNA in situ) PMID:21267068
- Msx2: (TS23, RNA in situ) PMID:21267068
- Cxcl5: (TS23, RNA in situ) PMID:21267068
- Mir19a: (TS27, RT-PCR) PMID:21660949; (TS28, RT-PCR) PMID:21660949; 1 more
- Mib1: (TS23, RNA in situ) PMID:21267068
- Irs2: (TS23, RNA in situ) PMID:21267068
- Cxadr (coxsackie virus and adenovirus receptor): (TS23, RNA in situ) PMID:21267068
- Cxxc4: (TS23, RNA in situ) PMID:21267068
- Cachd1: (TS23, RNA in situ) PMID:21267068
- Vgll4: (TS23, RNA in situ) PMID:21267068
- Zfp536: (TS23, RNA in situ) PMID:21267068
- Unc5d: (TS23, RNA in situ) PMID:21267068
- Tnnt3: (TS26, RT-PCR) PMID:19320717; (TS28, RT-PCR) PMID:19320717; 2 more
- Itgb4: (TS23, RNA in situ) PMID:21267068
- Ciapin1: (TS23, RNA in situ) PMID:21267068
- Kcnj14: (TS23, RNA in situ) PMID:21267068
- Maf: (TS23, RNA in situ) PMID:21267068
- Rem1: (TS23, RNA in situ) PMID:21267068
- Cspg4: (TS22, RT-PCR) PMID:32220631
- Fabp3: (TS23, RNA in situ) PMID:21267068
- Pkp1: (TS23, RNA in situ) PMID:21267068
- Bmp7: (TS27, RNA in situ) PMID:30980961; (TS22, RNA in situ) PMID:30980961; 2 more
- Saraf: (TS23, RNA in situ) PMID:21267068
- Tubg2: (TS23, RNA in situ) PMID:21267068
- Prim2: (TS23, RNA in situ) PMID:21267068
- Col3a1: (TS28, RNA in situ) PMID:1879336; (TS26, RNA in situ) PMID:1879336
- En1: (TS23, RNA in situ) PMID:21267068
- Uchl4 (ubiquitin carboxyl-terminal esterase L4): (TS23, RNA in situ) PMID:21267068
- Slc16a1: (TS23, RNA in situ) PMID:21267068
- Tbc1d8: (TS23, RNA in situ) PMID:21267068
- Orc6: (TS23, RNA in situ) PMID:21267068
- Ntn3: (TS26, RNA in situ) PMID:12889066
- Mob3b: (TS23, RNA in situ) PMID:21267068
- Epb41l4a: (TS23, RNA in situ) PMID:21267068
- Itga6: (TS23, RNA in situ) PMID:21267068
- Wnt10b: (TS25, immunohistochemistry) PMID:14688221; (TS25, western) PMID:14688221; 6 more
- Nbl1: (TS23, RNA in situ) PMID:21267068
- Slc20a1: (TS26, RT-PCR) PMID:28892649; (TS28, RT-PCR) PMID:28892649; 5 more
- Mir18 (microRNA 18): (TS23, RT-PCR) PMID:21660949; (TS27, RT-PCR) PMID:21660949; 1 more
- Dcun1d5: (TS23, RNA in situ) PMID:21267068
- Dctpp1: (TS23, RNA in situ) PMID:21267068
- Mapk1: (TS23, western) PMID:14688221; (TS25, western) PMID:14688221; 2 more
- Ralgps2: (TS23, RNA in situ) PMID:21267068
- Myo18a: (TS23, RNA in situ) PMID:21267068
- Ncapg: (TS23, RNA in situ) PMID:21267068
- Stk40: (TS23, RNA in situ) PMID:21267068
- Lamb1: (TS23, RNA in situ) PMID:21267068
- Prnp: (TS21, western) PMID:21083616; (TS26, immunohistochemistry) PMID:21083616; 4 more
- Slc20a2: (TS23, RT-PCR) PMID:28892649; (TS26, RT-PCR) PMID:28892649; 5 more
- Pdlim7: (TS27, immunohistochemistry) PMID:20706776
- Brca1: (TS23, RNA in situ) PMID:21267068
- Zfp184: (TS23, RNA in situ) PMID:21267068
- Zfp7: (TS23, RNA in situ) PMID:21267068
- Dbr1: (TS23, RNA in situ) PMID:21267068
- Polr2k: (TS23, RNA in situ) PMID:21267068
- Acvr1b: (TS23, RNA in situ) PMID:21267068
- Col13a1: (TS23, RNA in situ) PMID:21267068
- Ctbp2: (TS23, RNA in situ) PMID:21267068
- Ezr (ezrin): (TS23, RNA in situ) PMID:21267068
- Ndufs1: (TS23, RNA in situ) PMID:21267068
- Lrp4: (TS23, RNA in situ) PMID:21267068
- Ncor2: (TS23, RNA in situ) PMID:21267068
- Gpc4 (glypican 4): (TS22, RT-PCR) PMID:32220631
- Tpgs2: (TS23, RNA in situ) PMID:21267068
- Bub1b: (TS23, RNA in situ) PMID:21267068
- Pxylp1: (TS23, RNA in situ) PMID:21267068
- Shmt1: (TS23, RNA in situ) PMID:21267068
- Srgn: (TS22, RT-PCR) PMID:32220631
- Lsr: (TS23, RNA in situ) PMID:21267068
- Acsl5: (TS23, RNA in situ) PMID:21267068
- Sh2b3 (SH2B adaptor protein 3): (TS23, RNA in situ) PMID:21267068
- Polr2b: (TS23, RNA in situ) PMID:21267068
- Axin2: (TS23, RNA in situ) PMID:22753148; (TS23, RNA in situ) PMID:21267068; 1 more
- Ago1: (TS23, RNA in situ) PMID:21267068
- Aldoart2: (TS23, RNA in situ) PMID:21267068
- Pdk1: (TS23, RNA in situ) PMID:21267068
- Ndnf: (TS23, RNA in situ) PMID:21267068
- Sox8: (TS23, RNA in situ) PMID:21267068
- Cd164: (TS23, RNA in situ) PMID:21267068
- Kctd1 (potassium channel tetramerisation domain containing 1): (TS24, RNA in situ) PMID:33460639; (TS23, RNA in situ) PMID:21267068
- Ssr1: (TS23, RNA in situ) PMID:21267068
- Prxl2a: (TS23, RNA in situ) PMID:21267068
- Ppip5k2 (diphosphoinositol pentakisphosphate kinase 2): (TS23, RNA in situ) PMID:21267068
- Iars1: (TS23, RNA in situ) PMID:21267068
- Tafa4: (TS23, RNA in situ) PMID:21267068
- Parm1: (TS23, RNA in situ) PMID:21267068
- Mthfd1: (TS23, RNA in situ) PMID:21267068
- Fmod: (TS23, RNA in situ) PMID:21267068
- Fst: (TS23, RNA in situ) PMID:21267068
- Tnc: (TS23, RNA in situ) PMID:21267068
- Psma3: (TS23, RNA in situ) PMID:21267068
- Irx1 (Iroquois homeobox 1): (TS26, immunohistochemistry) PMID:28746823; (TS21, RNA in situ) PMID:11714685; 5 more
- Vav3: (TS23, RNA in situ) PMID:21267068
- Ier2: (TS23, RNA in situ) PMID:21267068
- Timp1: (TS23, RNA in situ) PMID:21267068
- Pak6: (TS23, RNA in situ) PMID:21267068
- Trps1: (TS23, RNA in situ) PMID:21267068
- Zbtb7b (zinc finger and BTB domain containing 7B): (TS23, RNA in situ) PMID:21267068
- Emp2: (TS23, RNA in situ) PMID:21267068
- Slc17a1: (TS22, RT-PCR) PMID:28892649; (TS28, RT-PCR) PMID:28892649
- Mcm8: (TS23, RNA in situ) PMID:21267068
- Gli3 (GLI-Kruppel family member GLI3): (TS21, RNA in situ) PMID:9655803
- Atg5: (TS27, western) PMID:23052835; (TS22, western) PMID:23052835; 5 more
- Trim29: (TS23, RNA in situ) PMID:21267068
- Fdft1: (TS23, RNA in situ) PMID:21267068
- Ak4: (TS23, RNA in situ) PMID:21267068
- Dab1: (TS26, RNA in situ) PMID:11472853
- Yeats4 (YEATS domain containing 4): (TS24, RNA in situ) PMID:33460639
- Ripk3: (TS23, RNA in situ) PMID:21267068
- Nuak1: (TS23, RNA in situ) PMID:21267068
- Dsg2: (TS23, RNA in situ) PMID:21267068
- Hprt1: (TS23, RNA in situ) PMID:21267068
- Foxi3: (TS21, RNA in situ) PMID:18787161
- Lef1: (TS22, RT-PCR) PMID:35114852; (TS22, RNA in situ) PMID:35114852
- Sost: (TS27, RNA in situ) PMID:38274045; (TS23, RNA in situ) PMID:38274045; 3 more
- Orai2: (TS23, RNA in situ) PMID:21267068
- Limk2: (TS23, RNA in situ) PMID:21267068
- Lrrc42: (TS23, RNA in situ) PMID:21267068
- Pard6g: (TS23, RNA in situ) PMID:21267068
- Rrm1: (TS23, RNA in situ) PMID:21267068
- Lyar (Ly1 antibody reactive clone): (TS23, RNA in situ) PMID:21267068
- Dusp5: (TS23, RNA in situ) PMID:21267068
- Gtf2i: (TS27, RNA in situ) PMID:17823943
- Itga3: (TS23, RNA in situ) PMID:21267068
- Lin28b: (TS22, western) PMID:28683410; (TS21, western) PMID:28683410; 1 more
- Scarb1: (TS23, RNA in situ) PMID:21267068
- Pappa2: (TS23, RNA in situ) PMID:21267068
- Fgg: (TS23, RNA in situ) PMID:21267068
- Actl6a: (TS23, RNA in situ) PMID:21267068
- Zdhhc13: (TS23, RNA in situ) PMID:21267068
- Large2: (TS23, RNA in situ) PMID:21267068
- Crym: (TS23, RNA in situ) PMID:21267068
- Efnb1: (TS23, RNA in situ) PMID:21267068
- Lypd1: (TS28, RT-PCR) PMID:36963497; (TS24, RT-PCR) PMID:36963497; 5 more
- Tacr1 (tachykinin receptor 1): (TS22, RT-PCR) PMID:7545574; (TS21, RT-PCR) PMID:7545574; 2 more
- Plekha7: (TS23, RNA in situ) PMID:21267068
- Nefl (neurofilament, light polypeptide): (TS23, RNA in situ) PMID:21267068
- Lfng: (TS22, RNA in situ) PMID:10642790
- Edaradd: (TS23, RNA in situ) PMID:21267068
- Gm5648 (predicted pseudogene 5648): (TS23, RNA in situ) PMID:21267068
- Cdh2: (TS23, RNA in situ) PMID:21267068
- Kank1: (TS23, RNA in situ) PMID:21267068
- Igfbp4: (TS24, RT-PCR) PMID:15721138; (TS23, RT-PCR) PMID:15721138; 2 more
- Csrp1: (TS23, RNA in situ) PMID:21267068
- Igfbp5: (TS25, RT-PCR) PMID:15721138; (TS26, RT-PCR) PMID:15721138; 2 more
- Mtmr7: (TS23, RNA in situ) PMID:21267068
- Mrps27: (TS23, RNA in situ) PMID:21267068
- Gbp10: (TS23, RNA in situ) PMID:21267068
- Map4k4: (TS23, RNA in situ) PMID:21267068
- Mak16: (TS23, RNA in situ) PMID:21267068
- Spock1: (TS22, RT-PCR) PMID:32220631; (TS23, RNA in situ) PMID:21267068
- Rela: (TS23, RNA in situ) PMID:21267068
- Igf1: (TS23, RT-PCR) PMID:15721138; (TS25, RT-PCR) PMID:15721138; 2 more
- Sack1h: (TS28, RNA in situ) PMID:19545854
- Slc27a1: (TS23, RNA in situ) PMID:21267068
- Fam20c (FAM20C, golgi associated secretory pathway kinase): (TS28, immunohistochemistry) PMID:20644212; (TS22, immunohistochemistry) PMID:20644212; 3 more
- Agpat5: (TS23, RNA in situ) PMID:21267068
- Gtf2ird1: (TS27, RNA in situ) PMID:17823943
- Cav1 (caveolin 1, caveolae protein): (TS24, RT-PCR) PMID:27075451; (TS27, RT-PCR) PMID:27075451; 3 more
- Btf3: (TS23, RNA in situ) PMID:21267068
- Pam: (TS23, RNA in situ) PMID:21267068
- Gria4: (TS23, RNA in situ) PMID:21267068
- Ints15: (TS23, RNA in situ) PMID:21267068
- Sec16b (SEC16 homolog B, endoplasmic reticulum export factor): (TS23, RNA in situ) PMID:21267068
- Wnt5a: (TS27, RNA in situ) PMID:12591596
- Trmt10c: (TS23, RNA in situ) PMID:21267068
- Slc26a7: (TS23, RNA in situ) PMID:21267068
- Mir19b-2: (TS27, RT-PCR) PMID:21660949; (TS28, RT-PCR) PMID:21660949; 1 more
- Esrp2: (TS23, RNA in situ) PMID:21267068
- Lims1: (TS23, RNA in situ) PMID:21267068
- Runx2: (TS27, RNA in situ) PMID:14516670; (TS26, RNA in situ) PMID:19783797
- Arhgap24: (TS23, RNA in situ) PMID:21267068
- Slc3a2: (TS23, RNA in situ) PMID:21267068
- Wnt6: (TS27, RNA in situ) PMID:12591596
- Ctse: (TS23, RNA in situ) PMID:21267068
- Krt15: (TS23, RNA in situ) PMID:21267068
- Igf2: (TS23, RT-PCR) PMID:15721138; (TS24, RT-PCR) PMID:15721138; 2 more
- Kcnmb4: (TS23, RNA in situ) PMID:21267068
- Slc6a6: (TS23, RNA in situ) PMID:21267068
- Ube2e1: (TS23, RNA in situ) PMID:21267068
- Mfsd2a (MFSD2 lysolipid transporter A, lysophospholipid): (TS23, RNA in situ) PMID:21267068
- Wnt10a: (TS24, RNA in situ) PMID:38274045; (TS26, RNA in situ) PMID:38274045; 6 more
- Bmpr2: (TS23, RNA in situ) PMID:36675162; (TS24, RNA in situ) PMID:36675162
- Smarca4: (TS23, RNA in situ) PMID:21267068
- 4931406H21Rik: (TS23, RNA in situ) PMID:21267068
- Gem: (TS23, RNA in situ) PMID:21267068
- Hsd3b7: (TS23, RNA in situ) PMID:21267068
- Trib1: (TS23, RNA in situ) PMID:21267068
- Sp5: (TS23, RNA in situ) PMID:21267068
- Os9: (TS23, RNA in situ) PMID:21267068
- Gnl3: (TS23, RNA in situ) PMID:21267068
- Egr3: (TS23, RNA in situ) PMID:21267068
- Postn: (TS27, immunohistochemistry) PMID:15042709; (TS28, immunohistochemistry) PMID:15386274; 1 more
- Cldn7: (TS21, RNA in situ) PMID:17075866
- Tfip11: (TS23, RNA in situ) PMID:21267068
- C1qtnf1: (TS23, RNA in situ) PMID:21267068
- Rnmt (RNA (guanine-7-) methyltransferase): (TS23, RNA in situ) PMID:21267068
- Smurf1: (TS23, RNA in situ) PMID:21267068
- Agap1: (TS23, RNA in situ) PMID:21267068
- Psmb3: (TS23, RNA in situ) PMID:21267068
- Slc7a1: (TS23, RNA in situ) PMID:21267068
- Amelx: (TS26, immunohistochemistry) PMID:8062146; (TS26, immunohistochemistry) PMID:9199671; 13 more
- Pcmtd1: (TS23, RNA in situ) PMID:21267068
- Slc1a5: (TS23, RNA in situ) PMID:21267068
- Esyt3: (TS23, RNA in situ) PMID:21267068
- Ncmap: (TS23, RNA in situ) PMID:21267068
- Ifngr1 (interferon gamma receptor 1): (TS23, RNA in situ) PMID:21267068
- Por: (TS23, RNA in situ) PMID:21267068
- Foxf1: (TS23, RNA in situ) PMID:21267068
- Nipsnap1: (TS23, RNA in situ) PMID:21267068
- Tnni2: (TS27, RT-PCR) PMID:19320717; (TS25, RT-PCR) PMID:19320717; 2 more
- Bmp2: (TS22, western) PMID:14688221; (TS22, RNA in situ) PMID:30980961; 7 more
- Tor1aip2: (TS27, RNA in situ) PMID:20623326
- Dpy30: (TS23, RNA in situ) PMID:21267068
- Daam2 (dishevelled associated activator of morphogenesis 2): (TS23, RNA in situ) PMID:21267068
- Patz1: (TS23, RNA in situ) PMID:21267068
- Kdf1: (TS23, RNA in situ) PMID:21267068
- Dact1: (TS28, RNA in situ) PMID:20170752
- Wasf1: (TS23, RNA in situ) PMID:21267068
- Fermt1: (TS23, RNA in situ) PMID:21267068
- Grhl2: (TS23, RNA in situ) PMID:21267068
- Adk: (TS23, RNA in situ) PMID:21267068
- Kdr: (TS24, immunohistochemistry) PMID:30793310; (TS22, RNA in situ) PMID:30793310; 5 more
- Fkbp7: (TS23, RNA in situ) PMID:21267068
- Frmd5: (TS23, RNA in situ) PMID:21267068
- Fras1: (TS23, RNA in situ) PMID:21267068
- Dkk2: (TS22, RT-PCR) PMID:35114852
- Cyp26c1: (TS22, RT-PCR) PMID:23531410
- Slc36a1: (TS23, RNA in situ) PMID:21267068
- Rmp64: (TS23, RNA in situ) PMID:21267068
- Ambn: (TS28, RT-PCR) PMID:19320717; (TS25, RT-PCR) PMID:19320717; 6 more
- Stx18: (TS23, RNA in situ) PMID:21267068
- Cntn6: (TS23, RNA in situ) PMID:21267068
- Dkk1: (TS27, RNA in situ) PMID:38274045; (TS28, RNA in situ) PMID:38274045; 2 more
- Prkci: (TS23, RNA in situ) PMID:21267068
- Nup43: (TS23, RNA in situ) PMID:21267068
- Utp25: (TS23, RNA in situ) PMID:21267068
- Sox4: (TS23, RNA in situ) PMID:21267068
- Alx1: (TS22, RT-PCR) PMID:23531410
- Irx3: (TS21, RNA in situ) PMID:11520674
- Tacstd2: (TS23, RNA in situ) PMID:21267068
- Ankrd6: (TS23, RNA in situ) PMID:21267068
- Shox2 (SHOX homeobox 2): (TS22, RT-PCR) PMID:23531410
- Dtx2: (TS23, RNA in situ) PMID:21267068
- Ncan: (TS22, RT-PCR) PMID:32220631
- Capg: (TS23, RNA in situ) PMID:21267068
- Chrd: (TS25, RNA in situ) PMID:22302143
- Prph: (TS27, immunohistochemistry) PMID:30793310; (TS21, immunohistochemistry) PMID:30793310; 2 more
- Slk: (TS23, RNA in situ) PMID:21267068
- Adgra3: (TS23, RNA in situ) PMID:21267068
- Rab6a: (TS23, RNA in situ) PMID:21267068
- Pitx2: (TS23, RNA in situ) PMID:21267068
- Ivns1abp: (TS23, RNA in situ) PMID:21267068
- Nptx1: (TS23, RNA in situ) PMID:21267068
- Fam180a: (TS23, RNA in situ) PMID:21267068
- Egr1: (TS27, RNA in situ) PMID:1489725
- Exo1: (TS23, RNA in situ) PMID:21267068
- Rimklb: (TS23, RNA in situ) PMID:21267068
- Igfbp3: (TS24, RT-PCR) PMID:15721138; (TS25, RT-PCR) PMID:15721138; 2 more
- Pros1: (TS23, RNA in situ) PMID:21267068
- Epha3: (TS23, RNA in situ) PMID:21267068
- Tjp2 (tight junction protein 2): (TS25, western) PMID:12507281; (TS26, western) PMID:12507281; 1 more
- Foxn2: (TS23, RNA in situ) PMID:21267068
- Sem1: (TS23, RNA in situ) PMID:21267068
- Camk2g: (TS28, RT-PCR) PMID:19320717; (TS27, RT-PCR) PMID:19320717; 2 more
- Notch1: (TS23, RNA in situ) PMID:21267068; (TS27, RNA in situ) PMID:12591596
- Chst15: (TS23, RNA in situ) PMID:21267068
- Atg7: (TS22, RT-PCR) PMID:23052835; (TS28, RT-PCR) PMID:23052835
- Map1lc3a: (TS27, western) PMID:23052835; (TS22, western) PMID:23052835; 3 more
- Suclg2: (TS23, RNA in situ) PMID:21267068
- Cd74: (TS22, RT-PCR) PMID:32220631
- Krt10: (TS23, RNA in situ) PMID:21267068
- Rnf144b: (TS23, RNA in situ) PMID:21267068
- Krt6a: (TS27, RT-PCR) PMID:19320717; (TS25, RT-PCR) PMID:19320717; 1 more
- Arnt: (TS27, RNA in situ) PMID:12502753
- Coxfa4: (TS23, RNA in situ) PMID:21267068
- Fryl: (TS23, RNA in situ) PMID:21267068
- Fkbp14: (TS23, RNA in situ) PMID:21267068
- Gria2: (TS23, RNA in situ) PMID:21267068
- Fam167a: (TS23, RNA in situ) PMID:21267068
- Fgf4: (TS25, western) PMID:14688221; (TS26, immunohistochemistry) PMID:14688221; 8 more
- Nfkbia: (TS23, RNA in situ) PMID:21267068
- Bsg: (TS24, immunohistochemistry) PMID:27075451; (TS26, immunohistochemistry) PMID:27075451; 4 more
- Psmc3ip: (TS23, RNA in situ) PMID:21267068
- Cemip2: (TS28, RT-PCR) PMID:38490466; (TS26, RT-PCR) PMID:38490466; 2 more
- Mycn: (TS23, RNA in situ) PMID:21267068
- Psmd12: (TS23, RNA in situ) PMID:21267068
- Nhs: (TS24, RNA in situ) PMID:14564667
- Bdh1 (3-hydroxybutyrate dehydrogenase, type 1): (TS23, RNA in situ) PMID:21267068
- Vldlr: (TS27, RT-PCR) PMID:19320717; (TS25, RT-PCR) PMID:19320717
- Peli1: (TS23, RNA in situ) PMID:21267068
- Rorb: (TS22, RT-PCR) PMID:23531410
- Nell2: (TS23, RNA in situ) PMID:21267068
- Xpr1: (TS22, RT-PCR) PMID:28892649; (TS27, RT-PCR) PMID:28892649; 5 more
- Akirin1: (TS23, RNA in situ) PMID:21267068
- Ddhd1: (TS23, RNA in situ) PMID:21267068
- Nr2f2: (TS23, RNA in situ) PMID:21267068
- Apex1: (TS23, RNA in situ) PMID:21267068
- Spint2: (TS23, RNA in situ) PMID:21267068
- Brpf1: (TS22, knock-in reporter) PMID:24646517
- Flnb: (TS23, RNA in situ) PMID:21267068
- P4ha1: (TS23, RNA in situ) PMID:21267068
- Stbd1: (TS23, RNA in situ) PMID:21267068
- Gjb3: (TS23, RNA in situ) PMID:21267068
- Klf4: (TS23, RNA in situ) PMID:21267068
- Hras: (TS23, RNA in situ) PMID:21267068
- Vdr (vitamin D (1,25-dihydroxyvitamin D3) receptor): (TS24, RNA in situ) PMID:42261672; (TS28, RNA in situ) PMID:42261672; 1 more
